primary ovarian insufficiency 11
Rattus norvegicus, Alliance of Genome Resources disease annotations

A primary ovarian insufficiency that is characterized by secondary amenorrhea and hypergonadotropic ovarian insufficiency, with elevated serum follicle-stimulating hormone levels before age 40 years and that has material basis in heterozygous mutation in the ERCC6 gene on chromosome 10q11.

Identifier: DOID:0080868
Synonyms: POF11; premature ovarian failure 11
Parent terms: is a autosomal dominant disease; is a primary ovarian insufficiency
Evidence codes: IEA electronic annotation

Associated genes (1):
- Ercc6 (ERCC excision repair 6, chromatin remodeling factor): implicated via orthology, IEA based on ERCC6 (Hsa)
